Organism: Rattus norvegicus
Source: Reactome, Enrichment Map gene sets
Note: members projected from human orthologs

Genes (7):
- Ffar1 (free fatty acid receptor 1)
- Grp (gastrin releasing peptide)
- Gcg (glucagon)
- Gpr119 (G protein-coupled receptor 119)
- Ffar4 (free fatty acid receptor 4)
- Lep (leptin)
- Dpp4 (dipeptidylpeptidase 4)

Pathway: Synthesis, secretion, and inactivation of Glucagon-like Peptide-1 (GLP-1)
Identifier: 10185367
